Structure: floor plate rhombomere 4
Species: Danio rerio
Database: Alliance of Genome Resources curated wild-type expression
Description: Floor plate that is part of the rhombomere 4.
Identifier: ZFA:0000893
Synonyms: floor plate r4; floorplate r4
Parent terms: is a anatomical entity; is a multi-tissue structure; part of rhombomere 4; part of floor plate rhombomere region
Aspect: zebrafish anatomy

Genes expressed here (5):
- fgf8a (fibroblast growth factor 8a): (Segmentation:14-19 somites, RNA in situ)
- nr4a2b (nuclear receptor subfamily 4, group A, member 2b): (Segmentation:26+ somites, RNA in situ) PMID:18822380
- rap1b (RAP1B, member of RAS oncogene family): (Hatching:Long-pec, RNA in situ); (Pharyngula:High-pec, RNA in situ)
- rfx2 (regulatory factor X, 2 (influences HLA class II expression)): (Segmentation:14-19 somites, RNA in situ)
- sb:cb101 (sb:cb101): (Segmentation:14-19 somites, RNA in situ)
